# Arhinencephaly

Organism: Homo sapiens
Source: Enrichr library DisGeNET
Set type: genes associated with a disease
Resource: https://www.disgenet.org

Genes (20):
ADAR, CRIPTO, FIG4, GAS1, GLI2, GLI3, HYLS1, IFIH1, NODAL, RNASEH2A, RNASEH2B, RNASEH2C, SAMHD1, SF3B4, SHH, SIX3, TGIF1, TREX1, TWSG1, VAC14
